# CAGUUUG

Organism: Arabidopsis thaliana
Source: miEAA, miRBase Seed family mature

microRNAs (2):
ath-miR5998b, ath-miR5998a
